hsa-miR-4520-5p
Homo sapiens, Enrichr library miRTarBase 2017

Set type: experimentally supported targets of a microRNA
Resource: http://mirtarbase.mbc.nctu.edu.tw/

Genes (9):
- LMNB2 (lamin B2)
- ADAM9 (ADAM metallopeptidase domain 9)
- EOGT (EGF domain specific O-linked N-acetylglucosamine transferase)
- RNF11 (ring finger protein 11)
- BCL7B (BAF chromatin remodeling complex subunit BCL7B)
- SMTN (smoothelin)
- RRM2 (ribonucleotide reductase regulatory subunit M2)
- CLMP (CXADR like cell adhesion molecule)
- ALDH5A1 (aldehyde dehydrogenase 5 family member A1)
